microRNA set: 20876853
Species: Homo sapiens
Database: miEAA, miRBase Pubmed precursor

microRNAs (7):
hsa-mir-3972, hsa-mir-3973, hsa-mir-3974, hsa-mir-3975, hsa-mir-3976, hsa-mir-3977, hsa-mir-3978
